Gene list: LLGL2
Species: Homo sapiens
Database: Harmonizome dataset Pathway Commons Protein-Protein Interactions
Description: lethal giant larvae homolog 2 (Drosophila). The lethal (2) giant larvae protein of Drosophila plays a role in asymmetric cell division, epithelial cell polarity, and cell migration. This human gene encodes a protein similar to lethal (2) giant larvae of Drosophila. In fly, the protein's ability to localize cell fate determinants is regulated by the atypical protein kinase C (aPKC). In human, this protein interacts with aPKC-containing complexes and is cortically localized in mitotic cells. Alternative splicing results in multiple transcript variants encoding different isoforms. [provided by RefSeq, Jul 2008] (NCBI Entrez Gene Database, 3993)
Link: http://www.ncbi.nlm.nih.gov/gene/3993
Set type: interacting protein
Association: protein-protein associations from low-throughput or high-throughput protein-protein interaction data
Measurement: association by data aggregation

Genes (383):
SLC25A24, MAPK1, DNAJA2, ITGB4, DUSP23, MX1, PLLP, SUGT1, CLIC1, SLC25A1, RPL23, RPS7, XPO7, VPS51, EPCAM, RBM4, RPS17, DLD, RBM39, CYTH1, ARF5, PCBP2, REPS1, TPD52L2, UBC,
CYFIP1, RPS9, DDX28, NXF1, SRP14, VSNL1, SRP9, YBX1, LGALS4, MRPS7, ARCN1, METTL17, POLDIP3, RPL22, FDFT1, ACSL5, EHD1, RPL5, STUB1, KIF5B, TPI1, SEPTIN11, RPS11, IQGAP1, GDF15,
PRKCZ, SFXN1, SYNE1, RPL38, H1-5, SRSF3, CAPZA1, SRPK1, RPS3, FUS, RAC2, BZW2, RPS10, DDB2, NUDC, PLEK2, TSPAN8, TMEM33, KRAS, ACP1, HSPA8, PARD6A, G3BP1, H1-0, HSP90AA1,
ESYT1, CYTH2, SRSF6, CHCHD1, PARD6B, AGPS, TFAM, EHD4, CCDC59, ALDH1B1, APOBEC3C, ITGB1, VTA1, POTEE, ERAP1, LRRC59, MYH9, SPTAN1, SLIRP, HADHA, HSDL2, CHMP2A, HLA-H, RPA1, PKN2,
PRKCI, HLA-B, CAPRIN1, SCCPDH, MYH14, DRG1, RPS2, TPD52, GTPBP10, HNRNPA3, PPIA, BZW1, CPT1A, FBL, DYNC1I2, SEPTIN7, DHX9, U2AF2, COPB2, RPS3A, TIMM13, CTNND1, FNTA, DNAAF10, ADD1,
HNRNPH1, BAG5, SARNP, ACADVL, HNRNPD, LLGL1, ARL1, MRPS12, HLA-A, AP2B1, SSRP1, RPA3, MRPS23, G3BP2, HNRNPR, LIG3, NIPSNAP1, PIH1D1, NUCLEOLIN, DNAJA1, MYO1E, HSPA1B, RANBP1, MYO10, PTRH1,
SRP72, RPN1, TMEM109, RPS18, PARD3, DSTN, SEC22B, CUL3, FAR2, LDHA, DDX5, YWHAE, CHMP4B, ARF6, EPB41L2, ADD3, SEPTIN9, TMOD2, TPM3, DMBT1, PRKDC, SYNCRIP, ACSL3, RBM14, NOL7,
NAA15, CDH1, HNRNPK, TLN1, RPL32, PHB1, G6PD, ANXA2, ILF3, NSDHL, ARHGAP1, ENO1, XRCC1, PTPN9, RPS13, PTGES2, HNRNPDL, SCP2, RPL24, PGAM1, RBMX, TTC39B, CYTH3, RPAP3, ZC3H15,
NTPCR, PARP1, TBC1D4, RAPGEF2, MGME1, DIAPH1, STXBP5, RPLP2, NACA, DYNC1H1, ETHE1, HSPA9, RPN2, RPS29, RPS26, ITGA6, MARCKSL1, HSD17B4, RPS6, YBX3, MRPL16, RPL17, EPB41, RPL35, SNAPIN,
RPS28, LRPPRC, RPUSD3, PHGDH, PTBP1, ARF4, SGPL1, HNRNPAB, PARD6G, SLC25A3, RPL23A, PTBP3, XRCC5, KBTBD7, ACBD5, MPG, COA5, TFRC, RBM42, H4C6, ADAP1, XPO1, NSF, RPL4, GNPAT,
COPB1, UBE2N, SQSTM1, RPL21, SOX15, P4HB, RABL6, PDZD8, TOP3A, GAPDH, SRP54, PPP1CA, FANCI, GFAP, KPNB1, ALYREF, PES1, STARD10, CDC37, RPS25, SSBP1, MYO18A, CDC42, STAU1, AP3S1,
HNRNPA0, SQOR, TMOD3, LGALS3, HADHB, CNBP, RPL27A, GCN1, CDK1, NUDT4, RPL31, RHEB, AIP, SPTBN1, RALA, DNM2, HNRNPU, CAPZB, OGDH, RALB, CFL1, RPS15, NIPSNAP2, PKM, MSH3,
RPL36A, CNN2, CTNNB1, RAB11A, UBA52, MSH2, SRSF5, IGF2BP3, XRCC6, UCK2, PCBP1, RPL8, AKT1, ZFP91, ECPAS, CSE1L, CALR, LAMA5, AHNAK, SUB1, RPL19, USP10, KARS1, PDRG1, FASN,
FGFBP1, RPS23, MATR3, CD9, SLC25A5, DDB1, RAN, PABPN1, PITPNB, COPA, ACTB, H1-10, ELAVL1, RPS24, CNOT9, RPS4X, CIRBP, RRAS, ILF2, RAD18, AP1B1, HNRNPA2B1, RPS14, PFKL, RPS15A,
MARK2, SNX5, RPL18A, DTYMK, ATP1A1, PHLDB1, CLTC, HNRNPL, RPA2, ARHGAP8, PIGS, C1QBP, LLPH, DYNC1LI2, LYZ, PLS1, PFKP, DLST, LBR, SRSF1, EIF2AK2, SERBP1, SEPTIN2, TAGLN2, SAR1A,
DNAJB1, RPL18, ARF3, TRIM28, RPS8, RAB6A, B3GAT3, PDS5A
